Organism: Homo sapiens
Source: Harmonizome dataset DisGeNET Gene-Disease Associations
Set type: disease
Association: gene-disease associations curated from genetic association studies
Measurement: genetic association by data aggregation from genome-wide association and other genetic association studies

Genes (15):
- HSPA4 (heat shock protein family A (Hsp70) member 4)
- ISG20 (interferon stimulated exonuclease gene 20)
- IL10 (interleukin 10)
- SAG (S-antigen visual arrestin)
- GLB1 (galactosidase beta 1)
- IL2RA (interleukin 2 receptor subunit alpha)
- IL4 (interleukin 4)
- IFNG (interferon gamma)
- IL2 (interleukin 2)
- FOXP3 (forkhead box P3)
- CD19 (CD19 molecule)
- NRAS (NRAS proto-oncogene, GTPase)
- SLC6A3 (solute carrier family 6 member 3)
- MON2 (MON2 regulator of endosome-to-Golgi trafficking)
- GLUL (glutamate-ammonia ligase)

Gene set: Leishmania Donovani Disease
Link: https://www.disgenet.org/browser/0/1/0/C0857306
